GO term: methionine adenosyltransferase complex
Species: Rattus norvegicus
Database: Gene Ontology annotations
Description: A multimeric enzyme complex composed of variable numbers of catalytic alpha subunits, and noncatalytic beta subunits. The beta subunits are believed to have a regulatory function. The enzyme complex catalyzes the synthesis of S-adenosylmethionine (AdoMet), which is the major methyl group donor, participating in the methylation of proteins, DNA, RNA, phospholipids, and other small molecules.
Identifier: GO:0048269
Synonyms: MAT complex
Parent terms: is a intracellular protein-containing complex; is a transferase complex
Aspect: cellular component
Evidence codes: IBA biological aspect of ancestor; IEA electronic annotation; IPI physical interaction; ISO sequence orthology; ISS sequence or structural similarity

Genes annotated directly (4):
- Mat1a (methionine adenosyltransferase 1A): part of, IPI PMID:12888348; ISO
- Mat2a (methionine adenosyltransferase 2A): part of, ISS; IBA; ISO
- Mat2al1 (methionine adenosyltransferase 2A like 1): part of, IBA
- Mat2b (methionine adenosyltransferase 2 non-catalytic beta subunit): part of, ISS; IBA; IEA; ISO
